# N-terminal protein acetyltransferase complex

Organism: Homo sapiens
Source: Enrichr library Jensen COMPARTMENTS
Set type: proteins located in a subcellular compartment
Resource: http://compartments.jensenlab.org/

Genes (9):
NAA10 NAA35 NAA20 NAT16 NAA15 NAA30 NAA38 NAA16 NAA25
